# L-leucine transmembrane transporter activity

Organism: Candida parapsilosis CDC317
Source: Gene Ontology annotations
Aspect: molecular function
Evidence codes: IEA electronic annotation

Enables the transfer of L-leucine from one side of a membrane to the other. L-leucine is 2-amino-4-methylpentanoic acid.

Genes annotated directly (1):
- AGP3 (Agp3p): enables, IEA

Identifier: GO:0015190
Parent terms: is a neutral L-amino acid transmembrane transporter activity; is a L-amino acid transmembrane transporter activity; is a branched-chain amino acid transmembrane transporter activity
